Organism: Homo sapiens
Source: Enrichr library Orphanet Augmented 2021
Set type: genes associated with a disease
Resource: http://www.orphadata.org/

Genes (102):
LRSAM1 GRK2 IDUA PLEKHM2 NUCB1 LZTR1 RETSAT SCAP TRAPPC14 TP53I13 RXRB VPS16 FHIP1B ZFYVE27 ACADVL PARP10 MGAT1 SLC8B1 PLEC MAN2B1 MAN2B2 EML3 ARAP1 NAGLU CTDSP1
TLN1 EDC4 SKIC2 FURIN RNF123 NEURL4 PPP1R12C TEPSIN TMEM259 PEX6 GAK PHC2 MAN2C1 DGKQ ARSA SBF1 MAP3K11 MYO9B LMF2 ZBTB47 KLHL22 AP5B1 LEMD2 CUL9 WDR81
MUS81 TUBGCP6 RPS6KA4 TECPR1 TK2 STIM1 HPS6 DNM2 SUN2 PPP1R9B CHPF2 USP19 ENGASE MAN1B1 OGFR PIEZO1 ATG2A CC2D1B RNF31 ZBTB48 AP2A1 ARHGEF1 TAOK2 GRAMD4 SELENOO
TRPC4AP ANAPC2 TBC1D2B ARHGEF18 CLCN7 TEKTIP1 ATP13A1 EHBP1L1 MOGS ZSWIM8 SBNO2 ZNF319 INPPL1 COLGALT1 OS9 POLG FHIP2B ADAM15 PNPLA6 TYK2 UBXN6 NADK SLC38A10 TBC1D9B SLC12A4
PPP6R2 PLEKHM1

Gene set: Autosomal recessive progressive external ophthalmoplegia ORPHA:254886
